insulin receptor recycling
Canis lupus familiaris, Gene Ontology annotations

The process that results in the return of an insulin receptor to an active state at the plasma membrane. An active state is when the receptor is ready to receive an insulin signal. Internalized insulin receptors can be recycled to the plasma membrane or sorted to lysosomes for protein degradation.

Identifier: GO:0038020
Parent terms: is a receptor recycling; part of positive regulation of insulin receptor signaling pathway
Aspect: biological process
Evidence codes: IEA electronic annotation

Genes annotated directly (3):
- SORL1 (sortilin related receptor 1): involved in, IEA
- PTPN1 (protein tyrosine phosphatase non-receptor type 1): involved in, IEA
- CTSD (cathepsin D): involved in, IEA
